# chondrodysplasia Blomstrand type

Organism: Danio rerio
Source: Alliance of Genome Resources disease annotations
Evidence codes: IEA electronic annotation

An osteochondrodysplasia that is characterized by rapid endochondral bone maturation, short limbs, dwarfism and prenatal lethality, has material basis in autosomal recessive inheritance of mutation in the PTH1R gene.

Associated genes (1):
- pth1r (parathyroid hormone 1 receptor): implicated via orthology, IEA based on PTH1R (Hsa)

Identifier: DOID:0060387
Synonyms: Blomstrand lethal chondrodysplasia; Blomstrand lethal osteochondrodysplasia; Blomstrand osteochondrodysplasia; Blomstrand syndrome; BOCD; lethal congenital dwarfism with accelerated skeletal maturation
Parent terms: is a hereditary multiple exostoses; is a osteochondrodysplasia
